# protein kinase regulator activity

Organism: Mus musculus
Source: miEAA, miRPathDB GO Molecular function mature

microRNAs (6):
mmu-miR-883b-3p, mmu-miR-883a-3p, mmu-miR-222-3p, mmu-miR-1a-3p, mmu-miR-206-3p, mmu-miR-1954
